# Aldosterone

Organism: Homo sapiens
Source: Harmonizome dataset HMDB Metabolites of Enzymes
Set type: metabolite
Association: protein-metabolite associations by manual literature curation
Measurement: association by literature curation

A pregnane-based steroidal hormone produced by the outer-section (zona glomerulosa) of the adrenal cortex in the adrenal gland, and acts on the distal tubules and collecting ducts of the kidney to cause the conservation of sodium, secretion of potassium, increased water retention, and increased blood pressure. The overall effect of aldosterone is to increase reabsorption of ions and water in the kidney. (Chemical Entities of Biological Interest Ontology, CHEBI_27584)

Genes (14):
FN1, AGTR1, CYP11B2, SGK1, ADM, NR3C2, PTGER4, NPPB, CCN2, PRKD1, CYP11B1, MLPH, EGFR, AKR1D1

Link: http://www.hmdb.ca/metabolites/HMDB00037
